Set: mmu-miR-346-5p
Species: Mus musculus
Database: Enrichr library miRTarBase 2017
Set type: experimentally supported targets of a microRNA
Resource: http://mirtarbase.mbc.nctu.edu.tw/

Genes (14):
Ubn2 Adcy1 Crebzf Elf1 Usp45 Zfp689 Nrip1 Desi2 Smarca2 Rsad1 Peli2 Polr3b N4bp2l2 Uvrag
